# cell surface receptor signaling pathway (GO:0007166)

Organism: Homo sapiens
Source: miEAA, GO Annotations indirect mature

microRNAs (1441):
hsa-let-7a-5p, hsa-let-7b-5p, hsa-let-7c-5p, hsa-let-7d-5p, hsa-let-7e-5p, hsa-let-7f-5p, hsa-let-7g-3p, hsa-let-7g-5p, hsa-let-7i-5p, hsa-miR-1-3p, hsa-miR-1-5p, hsa-miR-101-3p, hsa-miR-103a-2-5p, hsa-miR-103a-3p, hsa-miR-106a-3p, hsa-miR-106a-5p, hsa-miR-106b-5p, hsa-miR-107, hsa-miR-10a-5p, hsa-miR-10b-3p, hsa-miR-10b-5p, hsa-miR-1180-3p, hsa-miR-1180-5p, hsa-miR-1183, hsa-miR-1199-3p,
hsa-miR-1199-5p, hsa-miR-1200, hsa-miR-1203, hsa-miR-1206, hsa-miR-1207-5p, hsa-miR-1208, hsa-miR-122-5p, hsa-miR-1224-3p, hsa-miR-1224-5p, hsa-miR-1225-3p, hsa-miR-1226-3p, hsa-miR-1227-3p, hsa-miR-1228-3p, hsa-miR-1228-5p, hsa-miR-1229-3p, hsa-miR-1229-5p, hsa-miR-122b-5p, hsa-miR-1231, hsa-miR-1233-5p, hsa-miR-1234-3p, hsa-miR-1236-3p, hsa-miR-1237-3p, hsa-miR-1238-3p, hsa-miR-124-3p, hsa-miR-1243,
hsa-miR-1244, hsa-miR-1245b-5p, hsa-miR-1247-3p, hsa-miR-1248, hsa-miR-1249-5p, hsa-miR-1250-3p, hsa-miR-1252-3p, hsa-miR-1255a, hsa-miR-1255b-5p, hsa-miR-1256, hsa-miR-1257, hsa-miR-1258, hsa-miR-125a-3p, hsa-miR-125a-5p, hsa-miR-125b-2-3p, hsa-miR-125b-5p, hsa-miR-126-3p, hsa-miR-1260a, hsa-miR-1260b, hsa-miR-1261, hsa-miR-1262, hsa-miR-1265, hsa-miR-1266-5p, hsa-miR-1267, hsa-miR-1268a,
hsa-miR-1268b, hsa-miR-1271-3p, hsa-miR-1272, hsa-miR-1273c, hsa-miR-1273h-3p, hsa-miR-1273h-5p, hsa-miR-1276, hsa-miR-1277-5p, hsa-miR-1279, hsa-miR-128-1-5p, hsa-miR-128-2-5p, hsa-miR-128-3p, hsa-miR-1281, hsa-miR-1285-3p, hsa-miR-1286, hsa-miR-1289, hsa-miR-129-1-3p, hsa-miR-129-2-3p, hsa-miR-129-5p, hsa-miR-1290, hsa-miR-1292-3p, hsa-miR-1293, hsa-miR-1294, hsa-miR-1296-3p, hsa-miR-1296-5p,
hsa-miR-1297, hsa-miR-1298-5p, hsa-miR-1299, hsa-miR-1301-3p, hsa-miR-1303, hsa-miR-1304-3p, hsa-miR-1304-5p, hsa-miR-1305, hsa-miR-1306-3p, hsa-miR-1306-5p, hsa-miR-1307-3p, hsa-miR-130a-3p, hsa-miR-130b-3p, hsa-miR-130b-5p, hsa-miR-132-3p, hsa-miR-1321, hsa-miR-1324, hsa-miR-133a-3p, hsa-miR-133a-5p, hsa-miR-133b, hsa-miR-134-5p, hsa-miR-1343-3p, hsa-miR-135a-5p, hsa-miR-135b-5p, hsa-miR-136-5p,
hsa-miR-137-3p, hsa-miR-138-1-3p, hsa-miR-138-5p, hsa-miR-139-3p, hsa-miR-139-5p, hsa-miR-140-3p, hsa-miR-140-5p, hsa-miR-141-3p, hsa-miR-142-3p, hsa-miR-142-5p, hsa-miR-143-3p, hsa-miR-143-5p, hsa-miR-144-3p, hsa-miR-144-5p, hsa-miR-145-3p, hsa-miR-145-5p, hsa-miR-1468-3p, hsa-miR-146a-3p, hsa-miR-146a-5p, hsa-miR-146b-5p, hsa-miR-1470, hsa-miR-147a, hsa-miR-148a-3p, hsa-miR-148b-3p, hsa-miR-149-3p,
hsa-miR-149-5p, hsa-miR-150-3p, hsa-miR-150-5p, hsa-miR-151a-3p, hsa-miR-152-3p, hsa-miR-152-5p, hsa-miR-153-3p, hsa-miR-153-5p, hsa-miR-154-3p, hsa-miR-155-3p, hsa-miR-155-5p, hsa-miR-15a-3p, hsa-miR-15a-5p, hsa-miR-15b-5p, hsa-miR-16-5p, hsa-miR-17-5p, hsa-miR-181a-2-3p, hsa-miR-181a-5p, hsa-miR-181b-2-3p, hsa-miR-181b-3p, hsa-miR-181b-5p, hsa-miR-181c-5p, hsa-miR-181d-3p, hsa-miR-181d-5p, hsa-miR-182-5p,
hsa-miR-1827, hsa-miR-183-5p, hsa-miR-184, hsa-miR-185-3p, hsa-miR-186-3p, hsa-miR-186-5p, hsa-miR-188-3p, hsa-miR-188-5p, hsa-miR-18a-3p, hsa-miR-18a-5p, hsa-miR-18b-3p, hsa-miR-18b-5p, hsa-miR-1908-3p, hsa-miR-1908-5p, hsa-miR-1909-3p, hsa-miR-190a-3p, hsa-miR-190a-5p, hsa-miR-190b-5p, hsa-miR-191-3p, hsa-miR-1910-3p, hsa-miR-1910-5p, hsa-miR-1913, hsa-miR-1914-5p, hsa-miR-1915-3p, hsa-miR-192-3p,
hsa-miR-192-5p, hsa-miR-193a-3p, hsa-miR-193a-5p, hsa-miR-193b-3p, hsa-miR-194-3p, hsa-miR-194-5p, hsa-miR-195-5p, hsa-miR-196a-3p, hsa-miR-196a-5p, hsa-miR-196b-5p, hsa-miR-197-3p, hsa-miR-197-5p, hsa-miR-1972, hsa-miR-1976, hsa-miR-198, hsa-miR-199a-3p, hsa-miR-199a-5p, hsa-miR-199b-3p, hsa-miR-199b-5p, hsa-miR-19a-3p, hsa-miR-19a-5p, hsa-miR-19b-1-5p, hsa-miR-19b-2-5p, hsa-miR-19b-3p, hsa-miR-200a-3p,
hsa-miR-200a-5p, hsa-miR-200b-3p, hsa-miR-200b-5p, hsa-miR-200c-3p, hsa-miR-200c-5p, hsa-miR-202-3p, hsa-miR-203a-3p, hsa-miR-203b-3p, hsa-miR-203b-5p, hsa-miR-204-5p, hsa-miR-205-3p, hsa-miR-205-5p, hsa-miR-206, hsa-miR-20a-5p, hsa-miR-20b-5p, hsa-miR-21-5p, hsa-miR-211-3p, hsa-miR-211-5p, hsa-miR-2110, hsa-miR-2113, hsa-miR-2114-3p, hsa-miR-2114-5p, hsa-miR-2115-5p, hsa-miR-2116-3p, hsa-miR-2116-5p,
hsa-miR-212-3p, hsa-miR-214-3p, hsa-miR-214-5p, hsa-miR-215-3p, hsa-miR-215-5p, hsa-miR-216a-3p, hsa-miR-216a-5p, hsa-miR-216b-5p, hsa-miR-218-1-3p, hsa-miR-218-5p, hsa-miR-219a-5p, hsa-miR-22-3p, hsa-miR-22-5p, hsa-miR-221-3p, hsa-miR-223-3p, hsa-miR-223-5p, hsa-miR-224-5p, hsa-miR-2276-5p, hsa-miR-2278, hsa-miR-2392, hsa-miR-23b-3p, hsa-miR-24-3p, hsa-miR-2467-3p, hsa-miR-2467-5p, hsa-miR-25-3p,
hsa-miR-25-5p, hsa-miR-2681-5p, hsa-miR-2682-3p, hsa-miR-26a-5p, hsa-miR-26b-3p, hsa-miR-26b-5p, hsa-miR-27a-3p, hsa-miR-27a-5p, hsa-miR-27b-3p, hsa-miR-28-5p, hsa-miR-2861, hsa-miR-297, hsa-miR-298, hsa-miR-29a-5p, hsa-miR-29b-2-5p, hsa-miR-29b-3p, hsa-miR-29c-3p, hsa-miR-301a-3p, hsa-miR-301a-5p, hsa-miR-301b-3p, hsa-miR-301b-5p, hsa-miR-302a-3p, hsa-miR-302a-5p, hsa-miR-302b-3p, hsa-miR-302b-5p,
hsa-miR-302c-3p, hsa-miR-302d-3p, hsa-miR-302d-5p, hsa-miR-302e, hsa-miR-3064-3p, hsa-miR-3065-3p, hsa-miR-3065-5p, hsa-miR-3074-5p, hsa-miR-30a-5p, hsa-miR-30b-3p, hsa-miR-30b-5p, hsa-miR-30c-1-3p, hsa-miR-30c-2-3p, hsa-miR-30c-5p, hsa-miR-30d-5p, hsa-miR-30e-5p, hsa-miR-31-3p, hsa-miR-31-5p, hsa-miR-3116, hsa-miR-3117-5p, hsa-miR-3118, hsa-miR-3119, hsa-miR-3120-3p, hsa-miR-3120-5p, hsa-miR-3121-3p,
hsa-miR-3121-5p, hsa-miR-3122, hsa-miR-3124-3p, hsa-miR-3125, hsa-miR-3126-3p, hsa-miR-3126-5p, hsa-miR-3127-5p, hsa-miR-3129-5p, hsa-miR-3132, hsa-miR-3133, hsa-miR-3135a, hsa-miR-3135b, hsa-miR-3136-5p, hsa-miR-3137, hsa-miR-3140-3p, hsa-miR-3140-5p, hsa-miR-3142, hsa-miR-3144-5p, hsa-miR-3149, hsa-miR-3150a-3p, hsa-miR-3150b-3p, hsa-miR-3152-5p, hsa-miR-3155a, hsa-miR-3155b, hsa-miR-3156-5p,
hsa-miR-3157-3p, hsa-miR-3157-5p, hsa-miR-3160-3p, hsa-miR-3160-5p, hsa-miR-3161, hsa-miR-3164, hsa-miR-3166, hsa-miR-3167, hsa-miR-3171, hsa-miR-3180-5p, hsa-miR-3182, hsa-miR-3183, hsa-miR-3184-5p, hsa-miR-3185, hsa-miR-3186-5p, hsa-miR-3187-3p, hsa-miR-3187-5p, hsa-miR-3188, hsa-miR-3189-5p, hsa-miR-3190-3p, hsa-miR-3190-5p, hsa-miR-3191-3p, hsa-miR-3191-5p, hsa-miR-3194-3p, hsa-miR-3194-5p,
hsa-miR-3197, hsa-miR-3198, hsa-miR-3199, hsa-miR-32-3p, hsa-miR-32-5p, hsa-miR-3201, hsa-miR-320a-3p, hsa-miR-323a-3p, hsa-miR-323a-5p, hsa-miR-323b-5p, hsa-miR-324-3p, hsa-miR-324-5p, hsa-miR-326, hsa-miR-328-3p, hsa-miR-328-5p, hsa-miR-329-3p, hsa-miR-329-5p, hsa-miR-331-3p, hsa-miR-331-5p, hsa-miR-335-3p, hsa-miR-335-5p, hsa-miR-337-3p, hsa-miR-338-5p, hsa-miR-339-5p, hsa-miR-33a-5p,
hsa-miR-33b-3p, hsa-miR-33b-5p, hsa-miR-340-5p, hsa-miR-342-3p, hsa-miR-342-5p, hsa-miR-345-3p, hsa-miR-346, hsa-miR-34a-3p, hsa-miR-34a-5p, hsa-miR-34b-3p, hsa-miR-34b-5p, hsa-miR-34c-5p, hsa-miR-3529-5p, hsa-miR-3605-5p, hsa-miR-3606-3p, hsa-miR-3609, hsa-miR-361-3p, hsa-miR-361-5p, hsa-miR-3612, hsa-miR-3613-3p, hsa-miR-3614-3p, hsa-miR-3614-5p, hsa-miR-3616-5p, hsa-miR-3617-3p, hsa-miR-3617-5p,
hsa-miR-3619-5p, hsa-miR-362-3p, hsa-miR-3620-3p, hsa-miR-3622a-3p, hsa-miR-3622b-3p, hsa-miR-3622b-5p, hsa-miR-363-3p, hsa-miR-363-5p, hsa-miR-3646, hsa-miR-3650, hsa-miR-3652, hsa-miR-3655, hsa-miR-3658, hsa-miR-365a-3p, hsa-miR-365a-5p, hsa-miR-365b-3p, hsa-miR-365b-5p, hsa-miR-3660, hsa-miR-3662, hsa-miR-3663-5p, hsa-miR-3664-3p, hsa-miR-3664-5p, hsa-miR-3665, hsa-miR-3666, hsa-miR-3667-3p,
hsa-miR-367-3p, hsa-miR-367-5p, hsa-miR-3671, hsa-miR-3672, hsa-miR-3674, hsa-miR-3678-3p, hsa-miR-3679-3p, hsa-miR-3680-3p, hsa-miR-3681-3p, hsa-miR-3682-3p, hsa-miR-3685, hsa-miR-3688-3p, hsa-miR-3688-5p, hsa-miR-3689a-3p, hsa-miR-3689b-3p, hsa-miR-3689c, hsa-miR-3689d, hsa-miR-3690, hsa-miR-3691-5p, hsa-miR-3692-3p, hsa-miR-370-3p, hsa-miR-3714, hsa-miR-371a-3p, hsa-miR-371a-5p, hsa-miR-371b-3p,
hsa-miR-371b-5p, hsa-miR-372-3p, hsa-miR-372-5p, hsa-miR-373-3p, hsa-miR-373-5p, hsa-miR-375-3p, hsa-miR-376a-5p, hsa-miR-376b-5p, hsa-miR-376c-3p, hsa-miR-376c-5p, hsa-miR-377-3p, hsa-miR-377-5p, hsa-miR-378a-3p, hsa-miR-378a-5p, hsa-miR-378g, hsa-miR-378j, hsa-miR-379-5p, hsa-miR-380-5p, hsa-miR-381-5p, hsa-miR-383-3p, hsa-miR-384, hsa-miR-3910, hsa-miR-3911, hsa-miR-3912-5p, hsa-miR-3913-3p,
hsa-miR-3913-5p, hsa-miR-3914, hsa-miR-3916, hsa-miR-3919, hsa-miR-3920, hsa-miR-3921, hsa-miR-3924, hsa-miR-3925-5p, hsa-miR-3926, hsa-miR-3927-3p, hsa-miR-3927-5p, hsa-miR-3929, hsa-miR-3934-5p, hsa-miR-3936, hsa-miR-3940-3p, hsa-miR-3941, hsa-miR-3942-3p, hsa-miR-3973, hsa-miR-3974, hsa-miR-3975, hsa-miR-3976, hsa-miR-3977, hsa-miR-3978, hsa-miR-409-3p, hsa-miR-410-3p,
hsa-miR-411-5p, hsa-miR-412-3p, hsa-miR-421, hsa-miR-423-3p, hsa-miR-423-5p, hsa-miR-424-5p, hsa-miR-425-5p, hsa-miR-4252, hsa-miR-4253, hsa-miR-4254, hsa-miR-4256, hsa-miR-4257, hsa-miR-4261, hsa-miR-4262, hsa-miR-4266, hsa-miR-4269, hsa-miR-4270, hsa-miR-4271, hsa-miR-4272, hsa-miR-4273, hsa-miR-4275, hsa-miR-4276, hsa-miR-4277, hsa-miR-4279, hsa-miR-4280,
hsa-miR-4282, hsa-miR-4284, hsa-miR-4285, hsa-miR-4286, hsa-miR-4287, hsa-miR-4288, hsa-miR-4289, hsa-miR-429, hsa-miR-4291, hsa-miR-4292, hsa-miR-4293, hsa-miR-4294, hsa-miR-4295, hsa-miR-4297, hsa-miR-4301, hsa-miR-4302, hsa-miR-4304, hsa-miR-4305, hsa-miR-4307, hsa-miR-4308, hsa-miR-4309, hsa-miR-4312, hsa-miR-4315, hsa-miR-4316, hsa-miR-4319,
hsa-miR-432-3p, hsa-miR-4324, hsa-miR-4325, hsa-miR-4326, hsa-miR-4327, hsa-miR-4328, hsa-miR-433-3p, hsa-miR-4420, hsa-miR-4421, hsa-miR-4422, hsa-miR-4423-5p, hsa-miR-4426, hsa-miR-4427, hsa-miR-4430, hsa-miR-4433a-3p, hsa-miR-4433a-5p, hsa-miR-4433b-5p, hsa-miR-4435, hsa-miR-4436b-3p, hsa-miR-4437, hsa-miR-4438, hsa-miR-4439, hsa-miR-4441, hsa-miR-4443, hsa-miR-4446-3p,
hsa-miR-4446-5p, hsa-miR-4448, hsa-miR-4449, hsa-miR-4453, hsa-miR-4454, hsa-miR-4455, hsa-miR-4457, hsa-miR-4458, hsa-miR-4460, hsa-miR-4463, hsa-miR-4464, hsa-miR-4465, hsa-miR-4467, hsa-miR-4468, hsa-miR-4469, hsa-miR-4470, hsa-miR-4474-3p, hsa-miR-4476, hsa-miR-4477a, hsa-miR-4478, hsa-miR-448, hsa-miR-4482-3p, hsa-miR-4483, hsa-miR-4484, hsa-miR-4485-5p,
hsa-miR-4487, hsa-miR-4494, hsa-miR-4496, hsa-miR-4499, hsa-miR-449a, hsa-miR-449b-3p, hsa-miR-449b-5p, hsa-miR-449c-5p, hsa-miR-4500, hsa-miR-4503, hsa-miR-4504, hsa-miR-4505, hsa-miR-4506, hsa-miR-450a-1-3p, hsa-miR-450a-2-3p, hsa-miR-450b-3p, hsa-miR-450b-5p, hsa-miR-4510, hsa-miR-4513, hsa-miR-4514, hsa-miR-4518, hsa-miR-451a, hsa-miR-451b, hsa-miR-452-3p, hsa-miR-452-5p,
hsa-miR-4522, hsa-miR-4524a-3p, hsa-miR-4524b-3p, hsa-miR-4525, hsa-miR-4526, hsa-miR-4529-5p, hsa-miR-4530, hsa-miR-4533, hsa-miR-4537, hsa-miR-4538, hsa-miR-454-3p, hsa-miR-454-5p, hsa-miR-455-3p, hsa-miR-4632-3p, hsa-miR-4632-5p, hsa-miR-4633-3p, hsa-miR-4633-5p, hsa-miR-4634, hsa-miR-4635, hsa-miR-4638-5p, hsa-miR-4639-3p, hsa-miR-4639-5p, hsa-miR-4640-5p, hsa-miR-4641, hsa-miR-4643,
hsa-miR-4645-3p, hsa-miR-4645-5p, hsa-miR-4647, hsa-miR-4649-3p, hsa-miR-4649-5p, hsa-miR-4650-5p, hsa-miR-4651, hsa-miR-4652-3p, hsa-miR-4652-5p, hsa-miR-4653-3p, hsa-miR-4653-5p, hsa-miR-4659a-3p, hsa-miR-4659b-3p, hsa-miR-4662b, hsa-miR-4664-5p, hsa-miR-4666a-5p, hsa-miR-4666b, hsa-miR-4667-3p, hsa-miR-4668-3p, hsa-miR-4668-5p, hsa-miR-4671-3p, hsa-miR-4673, hsa-miR-4674, hsa-miR-4675, hsa-miR-4676-3p,
hsa-miR-4677-3p, hsa-miR-4677-5p, hsa-miR-4678, hsa-miR-4679, hsa-miR-4680-3p, hsa-miR-4680-5p, hsa-miR-4682, hsa-miR-4683, hsa-miR-4684-5p, hsa-miR-4685-3p, hsa-miR-4687-3p, hsa-miR-4688, hsa-miR-4689, hsa-miR-4691-3p, hsa-miR-4691-5p, hsa-miR-4692, hsa-miR-4693-3p, hsa-miR-4695-3p, hsa-miR-4695-5p, hsa-miR-4698, hsa-miR-4701-3p, hsa-miR-4701-5p, hsa-miR-4703-3p, hsa-miR-4706, hsa-miR-4707-3p,
hsa-miR-4708-5p, hsa-miR-4709-5p, hsa-miR-4710, hsa-miR-4712-3p, hsa-miR-4713-3p, hsa-miR-4713-5p, hsa-miR-4715-3p, hsa-miR-4716-5p, hsa-miR-4717-5p, hsa-miR-4719, hsa-miR-4721, hsa-miR-4722-3p, hsa-miR-4722-5p, hsa-miR-4723-3p, hsa-miR-4725-3p, hsa-miR-4726-3p, hsa-miR-4726-5p, hsa-miR-4727-3p, hsa-miR-4727-5p, hsa-miR-4728-3p, hsa-miR-4728-5p, hsa-miR-4731-3p, hsa-miR-4731-5p, hsa-miR-4732-3p, hsa-miR-4732-5p,
hsa-miR-4735-3p, hsa-miR-4735-5p, hsa-miR-4736, hsa-miR-4737, hsa-miR-4738-3p, hsa-miR-4739, hsa-miR-4740-3p, hsa-miR-4741, hsa-miR-4742-3p, hsa-miR-4742-5p, hsa-miR-4743-3p, hsa-miR-4743-5p, hsa-miR-4748, hsa-miR-4749-5p, hsa-miR-4750-3p, hsa-miR-4752, hsa-miR-4753-3p, hsa-miR-4755-3p, hsa-miR-4756-5p, hsa-miR-4757-5p, hsa-miR-4758-3p, hsa-miR-4759, hsa-miR-4760-3p, hsa-miR-4760-5p, hsa-miR-4761-3p,
hsa-miR-4761-5p, hsa-miR-4762-5p, hsa-miR-4763-3p, hsa-miR-4764-5p, hsa-miR-4767, hsa-miR-4768-3p, hsa-miR-4768-5p, hsa-miR-4769-3p, hsa-miR-4770, hsa-miR-4771, hsa-miR-4772-3p, hsa-miR-4772-5p, hsa-miR-4774-3p, hsa-miR-4775, hsa-miR-4777-5p, hsa-miR-4778-3p, hsa-miR-4779, hsa-miR-4781-5p, hsa-miR-4782-5p, hsa-miR-4784, hsa-miR-4785, hsa-miR-4786-3p, hsa-miR-4786-5p, hsa-miR-4789-3p, hsa-miR-4789-5p,
hsa-miR-4790-3p, hsa-miR-4790-5p, hsa-miR-4791, hsa-miR-4793-3p, hsa-miR-4793-5p, hsa-miR-4794, hsa-miR-4795-5p, hsa-miR-4796-3p, hsa-miR-4797-5p, hsa-miR-4801, hsa-miR-4802-3p, hsa-miR-4804-5p, hsa-miR-483-3p, hsa-miR-483-5p, hsa-miR-484, hsa-miR-485-5p, hsa-miR-486-3p, hsa-miR-487a-3p, hsa-miR-488-5p, hsa-miR-490-3p, hsa-miR-491-5p, hsa-miR-492, hsa-miR-493-3p, hsa-miR-493-5p, hsa-miR-494-3p,
hsa-miR-495-3p, hsa-miR-495-5p, hsa-miR-496, hsa-miR-497-5p, hsa-miR-498-5p, hsa-miR-499a-3p, hsa-miR-499b-3p, hsa-miR-499b-5p, hsa-miR-5000-5p, hsa-miR-5001-3p, hsa-miR-5003-3p, hsa-miR-5003-5p, hsa-miR-5007-3p, hsa-miR-5007-5p, hsa-miR-5008-3p, hsa-miR-500a-5p, hsa-miR-501-5p, hsa-miR-5010-3p, hsa-miR-5010-5p, hsa-miR-5011-5p, hsa-miR-503-3p, hsa-miR-504-3p, hsa-miR-504-5p, hsa-miR-5047, hsa-miR-505-3p,
hsa-miR-506-3p, hsa-miR-507, hsa-miR-508-5p, hsa-miR-5088-3p, hsa-miR-5088-5p, hsa-miR-5089-5p, hsa-miR-5093, hsa-miR-5094, hsa-miR-510-3p, hsa-miR-511-3p, hsa-miR-511-5p, hsa-miR-512-3p, hsa-miR-512-5p, hsa-miR-513a-3p, hsa-miR-513a-5p, hsa-miR-513b-5p, hsa-miR-513c-3p, hsa-miR-514a-3p, hsa-miR-514b-3p, hsa-miR-515-3p, hsa-miR-515-5p, hsa-miR-516a-3p, hsa-miR-516b-3p, hsa-miR-516b-5p, hsa-miR-517-5p,
hsa-miR-517a-3p, hsa-miR-517c-3p, hsa-miR-5186, hsa-miR-5187-3p, hsa-miR-5189-5p, hsa-miR-518a-5p, hsa-miR-5190, hsa-miR-5192, hsa-miR-5193, hsa-miR-5197-5p, hsa-miR-519a-3p, hsa-miR-519b-3p, hsa-miR-519c-3p, hsa-miR-519d-3p, hsa-miR-519e-3p, hsa-miR-519e-5p, hsa-miR-520a-3p, hsa-miR-520a-5p, hsa-miR-520b-3p, hsa-miR-520c-3p, hsa-miR-520d-3p, hsa-miR-520d-5p, hsa-miR-520e-3p, hsa-miR-520f-3p, hsa-miR-520g-3p,
hsa-miR-520h, hsa-miR-524-5p, hsa-miR-525-5p, hsa-miR-526b-3p, hsa-miR-526b-5p, hsa-miR-527, hsa-miR-532-3p, hsa-miR-532-5p, hsa-miR-541-3p, hsa-miR-541-5p, hsa-miR-542-3p, hsa-miR-542-5p, hsa-miR-544a, hsa-miR-544b, hsa-miR-545-3p, hsa-miR-545-5p, hsa-miR-548a-5p, hsa-miR-548aa, hsa-miR-548ab, hsa-miR-548ac, hsa-miR-548ad-5p, hsa-miR-548ae-3p, hsa-miR-548ae-5p, hsa-miR-548ah-3p, hsa-miR-548ah-5p,
hsa-miR-548aj-3p, hsa-miR-548ak, hsa-miR-548am-3p, hsa-miR-548am-5p, hsa-miR-548an, hsa-miR-548ap-3p, hsa-miR-548ap-5p, hsa-miR-548aq-3p, hsa-miR-548aq-5p, hsa-miR-548ar-5p, hsa-miR-548as-3p, hsa-miR-548as-5p, hsa-miR-548au-5p, hsa-miR-548av-3p, hsa-miR-548aw, hsa-miR-548ay-5p, hsa-miR-548az-5p, hsa-miR-548b-5p, hsa-miR-548bb-3p, hsa-miR-548bb-5p, hsa-miR-548c-3p, hsa-miR-548c-5p, hsa-miR-548d-3p, hsa-miR-548d-5p, hsa-miR-548e-5p,
hsa-miR-548g-3p, hsa-miR-548h-3p, hsa-miR-548h-5p, hsa-miR-548i, hsa-miR-548j-3p, hsa-miR-548j-5p, hsa-miR-548o-5p, hsa-miR-548p, hsa-miR-548s, hsa-miR-548t-3p, hsa-miR-548t-5p, hsa-miR-548w, hsa-miR-548x-3p, hsa-miR-548y, hsa-miR-548z, hsa-miR-550a-3-5p, hsa-miR-550a-3p, hsa-miR-550a-5p, hsa-miR-552-3p, hsa-miR-555, hsa-miR-557, hsa-miR-5571-3p, hsa-miR-5571-5p, hsa-miR-558, hsa-miR-5581-3p,
hsa-miR-5581-5p, hsa-miR-5582-3p, hsa-miR-5583-3p, hsa-miR-5586-3p, hsa-miR-5587-3p, hsa-miR-5588-3p, hsa-miR-5589-3p, hsa-miR-5589-5p, hsa-miR-559, hsa-miR-5590-3p, hsa-miR-562, hsa-miR-567, hsa-miR-5680, hsa-miR-5684, hsa-miR-5687, hsa-miR-5688, hsa-miR-5689, hsa-miR-5690, hsa-miR-5691, hsa-miR-5692a, hsa-miR-5693, hsa-miR-5694, hsa-miR-5695, hsa-miR-5696, hsa-miR-5697,
hsa-miR-5698, hsa-miR-5699-3p, hsa-miR-5699-5p, hsa-miR-570-3p, hsa-miR-5700, hsa-miR-5702, hsa-miR-5706, hsa-miR-573, hsa-miR-574-3p, hsa-miR-574-5p, hsa-miR-577, hsa-miR-5787, hsa-miR-579-3p, hsa-miR-583, hsa-miR-584-3p, hsa-miR-584-5p, hsa-miR-585-3p, hsa-miR-585-5p, hsa-miR-587, hsa-miR-588, hsa-miR-589-5p, hsa-miR-590-3p, hsa-miR-593-3p, hsa-miR-600, hsa-miR-601,
hsa-miR-603, hsa-miR-605-5p, hsa-miR-607, hsa-miR-6072, hsa-miR-6074, hsa-miR-6077, hsa-miR-608, hsa-miR-6080, hsa-miR-6083, hsa-miR-6085, hsa-miR-6086, hsa-miR-6088, hsa-miR-6089, hsa-miR-6090, hsa-miR-610, hsa-miR-612, hsa-miR-6126, hsa-miR-6127, hsa-miR-6128, hsa-miR-6129, hsa-miR-6130, hsa-miR-6131, hsa-miR-6132, hsa-miR-6133, hsa-miR-6134,
hsa-miR-615-3p, hsa-miR-616-5p, hsa-miR-619-5p, hsa-miR-624-3p, hsa-miR-625-5p, hsa-miR-626, hsa-miR-627-3p, hsa-miR-629-3p, hsa-miR-632, hsa-miR-635, hsa-miR-636, hsa-miR-638, hsa-miR-640, hsa-miR-641, hsa-miR-642a-3p, hsa-miR-642a-5p, hsa-miR-642b-3p, hsa-miR-643, hsa-miR-644a, hsa-miR-647, hsa-miR-648, hsa-miR-6499-3p, hsa-miR-650, hsa-miR-6500-3p, hsa-miR-6500-5p,
hsa-miR-6501-5p, hsa-miR-6505-5p, hsa-miR-6506-5p, hsa-miR-6507-3p, hsa-miR-6508-3p, hsa-miR-6508-5p, hsa-miR-6509-3p, hsa-miR-651-3p, hsa-miR-651-5p, hsa-miR-6510-3p, hsa-miR-6511a-3p, hsa-miR-6511a-5p, hsa-miR-6511b-3p, hsa-miR-6512-3p, hsa-miR-6513-5p, hsa-miR-6514-3p, hsa-miR-6515-3p, hsa-miR-6515-5p, hsa-miR-6516-3p, hsa-miR-6516-5p, hsa-miR-652-3p, hsa-miR-652-5p, hsa-miR-654-3p, hsa-miR-654-5p, hsa-miR-655-5p,
hsa-miR-656-3p, hsa-miR-658, hsa-miR-660-3p, hsa-miR-661, hsa-miR-662, hsa-miR-663a, hsa-miR-664a-3p, hsa-miR-664a-5p, hsa-miR-664b-3p, hsa-miR-665, hsa-miR-668-3p, hsa-miR-670-3p, hsa-miR-670-5p, hsa-miR-6715b-3p, hsa-miR-6715b-5p, hsa-miR-6717-5p, hsa-miR-6718-5p, hsa-miR-6720-3p, hsa-miR-6720-5p, hsa-miR-6721-5p, hsa-miR-6722-3p, hsa-miR-6724-5p, hsa-miR-6727-3p, hsa-miR-6728-3p, hsa-miR-6729-3p,
hsa-miR-6729-5p, hsa-miR-6730-3p, hsa-miR-6730-5p, hsa-miR-6731-5p, hsa-miR-6732-3p, hsa-miR-6732-5p, hsa-miR-6734-3p, hsa-miR-6735-5p, hsa-miR-6736-3p, hsa-miR-6736-5p, hsa-miR-6737-3p, hsa-miR-6737-5p, hsa-miR-6738-3p, hsa-miR-6739-3p, hsa-miR-6740-3p, hsa-miR-6740-5p, hsa-miR-6741-3p, hsa-miR-6742-3p, hsa-miR-6743-5p, hsa-miR-6744-3p, hsa-miR-6745, hsa-miR-6746-5p, hsa-miR-6747-3p, hsa-miR-6747-5p, hsa-miR-6748-3p,
hsa-miR-6748-5p, hsa-miR-6749-3p, hsa-miR-675-3p, hsa-miR-6750-3p, hsa-miR-6751-3p, hsa-miR-6751-5p, hsa-miR-6752-5p, hsa-miR-6753-3p, hsa-miR-6753-5p, hsa-miR-6754-3p, hsa-miR-6754-5p, hsa-miR-6756-5p, hsa-miR-6757-3p, hsa-miR-6758-3p, hsa-miR-6758-5p, hsa-miR-6759-3p, hsa-miR-6759-5p, hsa-miR-6760-3p, hsa-miR-6760-5p, hsa-miR-6761-5p, hsa-miR-6762-5p, hsa-miR-6763-5p, hsa-miR-6764-5p, hsa-miR-6765-3p, hsa-miR-6766-5p,
hsa-miR-6767-3p, hsa-miR-6768-3p, hsa-miR-6768-5p, hsa-miR-6769a-3p, hsa-miR-6769a-5p, hsa-miR-6769b-3p, hsa-miR-6769b-5p, hsa-miR-6770-3p, hsa-miR-6771-5p, hsa-miR-6773-3p, hsa-miR-6773-5p, hsa-miR-6774-5p, hsa-miR-6776-5p, hsa-miR-6777-3p, hsa-miR-6777-5p, hsa-miR-6778-3p, hsa-miR-6778-5p, hsa-miR-6779-3p, hsa-miR-6779-5p, hsa-miR-6780a-3p, hsa-miR-6780a-5p, hsa-miR-6780b-5p, hsa-miR-6781-3p, hsa-miR-6781-5p, hsa-miR-6783-3p,
hsa-miR-6783-5p, hsa-miR-6784-3p, hsa-miR-6784-5p, hsa-miR-6785-5p, hsa-miR-6786-3p, hsa-miR-6786-5p, hsa-miR-6787-3p, hsa-miR-6787-5p, hsa-miR-6788-5p, hsa-miR-6789-3p, hsa-miR-6790-3p, hsa-miR-6791-3p, hsa-miR-6791-5p, hsa-miR-6792-3p, hsa-miR-6792-5p, hsa-miR-6793-5p, hsa-miR-6794-3p, hsa-miR-6795-3p, hsa-miR-6795-5p, hsa-miR-6796-3p, hsa-miR-6797-5p, hsa-miR-6798-5p, hsa-miR-6799-5p, hsa-miR-6800-3p, hsa-miR-6800-5p,
hsa-miR-6801-5p, hsa-miR-6802-3p, hsa-miR-6803-5p, hsa-miR-6805-3p, hsa-miR-6807-5p, hsa-miR-6808-3p, hsa-miR-6808-5p, hsa-miR-6809-3p, hsa-miR-6809-5p, hsa-miR-6810-5p, hsa-miR-6811-3p, hsa-miR-6812-3p, hsa-miR-6812-5p, hsa-miR-6813-5p, hsa-miR-6814-5p, hsa-miR-6817-3p, hsa-miR-6817-5p, hsa-miR-6818-3p, hsa-miR-6818-5p, hsa-miR-6819-5p, hsa-miR-6820-3p, hsa-miR-6820-5p, hsa-miR-6821-3p, hsa-miR-6823-3p, hsa-miR-6823-5p,
hsa-miR-6825-5p, hsa-miR-6826-3p, hsa-miR-6828-3p, hsa-miR-6829-3p, hsa-miR-6829-5p, hsa-miR-6830-3p, hsa-miR-6831-3p, hsa-miR-6831-5p, hsa-miR-6832-3p, hsa-miR-6832-5p, hsa-miR-6833-3p, hsa-miR-6833-5p, hsa-miR-6834-5p, hsa-miR-6835-3p, hsa-miR-6835-5p, hsa-miR-6836-3p, hsa-miR-6836-5p, hsa-miR-6837-3p, hsa-miR-6838-5p, hsa-miR-6839-5p, hsa-miR-6840-3p, hsa-miR-6842-3p, hsa-miR-6842-5p, hsa-miR-6843-3p, hsa-miR-6844,
hsa-miR-6845-3p, hsa-miR-6845-5p, hsa-miR-6846-3p, hsa-miR-6847-5p, hsa-miR-6848-3p, hsa-miR-6849-3p, hsa-miR-6851-5p, hsa-miR-6852-5p, hsa-miR-6853-5p, hsa-miR-6855-3p, hsa-miR-6856-5p, hsa-miR-6857-3p, hsa-miR-6857-5p, hsa-miR-6858-5p, hsa-miR-6859-3p, hsa-miR-6859-5p, hsa-miR-6860, hsa-miR-6861-5p, hsa-miR-6862-3p, hsa-miR-6862-5p, hsa-miR-6864-3p, hsa-miR-6864-5p, hsa-miR-6866-3p, hsa-miR-6867-3p, hsa-miR-6867-5p,
hsa-miR-6868-3p, hsa-miR-6869-5p, hsa-miR-6870-5p, hsa-miR-6873-3p, hsa-miR-6873-5p, hsa-miR-6874-5p, hsa-miR-6875-3p, hsa-miR-6875-5p, hsa-miR-6876-3p, hsa-miR-6876-5p, hsa-miR-6878-3p, hsa-miR-6878-5p, hsa-miR-6879-5p, hsa-miR-6880-3p, hsa-miR-6880-5p, hsa-miR-6881-3p, hsa-miR-6883-3p, hsa-miR-6883-5p, hsa-miR-6884-5p, hsa-miR-6885-3p, hsa-miR-6885-5p, hsa-miR-6886-3p, hsa-miR-6887-3p, hsa-miR-6887-5p, hsa-miR-6888-3p,
hsa-miR-6888-5p, hsa-miR-6889-3p, hsa-miR-6889-5p, hsa-miR-6890-3p, hsa-miR-6890-5p, hsa-miR-6891-3p, hsa-miR-6892-3p, hsa-miR-6893-3p, hsa-miR-6893-5p, hsa-miR-6894-5p, hsa-miR-6895-3p, hsa-miR-7-1-3p, hsa-miR-7-2-3p, hsa-miR-7-5p, hsa-miR-708-5p, hsa-miR-7106-5p, hsa-miR-7107-3p, hsa-miR-7107-5p, hsa-miR-7108-5p, hsa-miR-7109-5p, hsa-miR-7110-3p, hsa-miR-7110-5p, hsa-miR-7111-3p, hsa-miR-7111-5p, hsa-miR-7113-3p,
hsa-miR-7114-3p, hsa-miR-7114-5p, hsa-miR-7150, hsa-miR-7151-5p, hsa-miR-7152-5p, hsa-miR-7154-3p, hsa-miR-7154-5p, hsa-miR-7156-3p, hsa-miR-7156-5p, hsa-miR-7157-3p, hsa-miR-7158-3p, hsa-miR-7159-3p, hsa-miR-7159-5p, hsa-miR-7160-5p, hsa-miR-7162-3p, hsa-miR-7162-5p, hsa-miR-744-3p, hsa-miR-744-5p, hsa-miR-7515, hsa-miR-759, hsa-miR-761, hsa-miR-764, hsa-miR-765, hsa-miR-766-3p, hsa-miR-766-5p,
hsa-miR-767-3p, hsa-miR-767-5p, hsa-miR-769-3p, hsa-miR-769-5p, hsa-miR-7703, hsa-miR-7843-3p, hsa-miR-7843-5p, hsa-miR-7845-5p, hsa-miR-7846-3p, hsa-miR-7847-3p, hsa-miR-7854-3p, hsa-miR-7973, hsa-miR-7974, hsa-miR-7975, hsa-miR-7977, hsa-miR-802, hsa-miR-8052, hsa-miR-8055, hsa-miR-8056, hsa-miR-8057, hsa-miR-8060, hsa-miR-8061, hsa-miR-8063, hsa-miR-8066, hsa-miR-8067,
hsa-miR-8068, hsa-miR-8070, hsa-miR-8071, hsa-miR-8075, hsa-miR-8081, hsa-miR-8085, hsa-miR-8086, hsa-miR-8485, hsa-miR-873-3p, hsa-miR-875-3p, hsa-miR-875-5p, hsa-miR-876-5p, hsa-miR-877-3p, hsa-miR-877-5p, hsa-miR-885-3p, hsa-miR-887-5p, hsa-miR-888-3p, hsa-miR-888-5p, hsa-miR-889-5p, hsa-miR-891a-3p, hsa-miR-892c-3p, hsa-miR-9-3p, hsa-miR-9-5p, hsa-miR-922, hsa-miR-92a-3p,
hsa-miR-92b-3p, hsa-miR-93-3p, hsa-miR-93-5p, hsa-miR-937-5p, hsa-miR-939-3p, hsa-miR-940, hsa-miR-942-3p, hsa-miR-942-5p, hsa-miR-943, hsa-miR-944, hsa-miR-95-5p, hsa-miR-98-5p, hsa-miR-99a-3p, hsa-miR-99a-5p, hsa-miR-99b-3p, hsa-miR-99b-5p
